persistent hyperplastic primary vitreous
Mus musculus, Rat Genome Database disease ontology annotations

A developmental vitreous disease that is characterized by leukocoria, strabismus and vision loss, caused by failure of primary vitreous and hyaloid vasculature to regress during embryological development.

Identifier: DOID:0060282
Synonyms: persistent fetal vasculature syndrome; persistent hyaloid arteries; Persistent Hyaloid Artery; persistent hyaloid vasculature; persistent hyaloid vasculatures
Parent terms: is a Eye Abnormalities; is a vitreous disease
Child terms with annotated genes: Persistent Hyperplastic Primary Vitreous, Autosomal Recessive (2)
Evidence codes: IAGP association of genotype and phenotype; IMP mutant phenotype; ISO sequence orthology

Genes annotated directly (8):
- Ctnnb1 (catenin beta 1): ISO from ClinVar PMID:25741868
- Pclo (piccolo (presynaptic cytomatrix protein)): ISO from ClinVar PMID:25741868
- Cdkn2a (cyclin dependent kinase inhibitor 2A): IMP PMID:16620915
- Ctc1 (CTS telomere maintenance complex component 1): ISO from ClinVar PMID:22899577
- Kif11 (kinesin family member 11): ISO from ClinVar PMID:25741868
- Mip (major intrinsic protein of lens fiber): ISO from ClinVar PMID:17893667
- Pax6 (paired box 6): IAGP PMID:19345209
- Lrp5 (low density lipoprotein receptor-related protein 5): ISO from ClinVar PMID:11719191

Further genes annotated to more specific terms (2):
Atoh7, Tspan12
